PMC10338540-41416 2023 2282 MOESM3 ESM.xlsx-Cluster 3 Hypo up-ALOX15
Homo sapiens, Enrichr library Rummagene signatures

Study: PMC10338540
Set type: gene sets mined from supplementary tables of open-access papers
Resource: https://rummagene.com/

Labelled up (36):
HPSE CHST1 CYP26A1 UPP1 PLCD1 HSD3B7 SULT2B1 IL4I1 GLCE POLR2F CDO1 PFKFB3 CHST2 UAP1 RRM2 GALNT6 SGMS2 WARS1 FUT8 CSGALNACT2 HMOX1 TBXAS1 ALOX5 SGMS1 CYP1B1
INPP4A B3GNT6 LIPA GGCT UGCG CMPK2 NT5E GALNT7 PDE3B B3GNT5 PIK3CA
